Relations of Homo sapiens KHSRP in MSigDB transcription factor motif sets, through Pathway Commons

KHSRP has its expression controlled by CRX; MAZ; MTF1; PITX2; SP1.